Gene set: mitochondrial transcription (GO:0006390)
Species: Drosophila melanogaster
Database: FlyEnrichr library GO Biological Process GeneRIF Predicted zscore
Set type: genes predicted for the term from their co-expression with genes already linked to it

Genes (70):
- Sod1 (Superoxide dismutase 1)
- betaTub97EF (beta-Tubulin at 97EF)
- mesh (mesh)
- Mpc1 (Mitochondrial pyruvate carrier)
- Lapsyn (Leucine-rich repeat activity-regulated protein at synapses)
- SecCl (Secretory chloride channel)
- Nha1 (Na[+]/H[+] hydrogen antiporter 1)
- LpR1 (Lipophorin receptor 1)
- Pink1 (PTEN-induced putative kinase 1)
- nec (necrotic)
- Myo61F (Myosin 61F)
- PGRP-LE (Peptidoglycan recognition protein LE)
- bgm (bubblegum)
- Lip4 (Lipase 4)
- D2hgdh (D-2-hydroxyglutaric acid dehydrogenase)
- modSP (modular serine protease)
- fon (fondue)
- pHCl-2 (pH-sensitive chloride channel 2)
- Galphaf (G protein alpha subunit f)
- cry (cryptochrome)
- exex (extra-extra)
- pix (pixie)
- Lsd-1 (Lipid storage droplet-1)
- Mfe2 (peroxisomal Multifunctional enzyme type 2)
- Alas (Aminolevulinate synthase)
- svp (seven up)
- Nha2 (Na[+]/H[+] hydrogen antiporter 2)
- eas (easily shocked)
- Gba1b (Glucocerebrosidase 1b)
- Fmo-2 (Flavin-containing monooxygenase 2)
- Lpin (Lipin)
- WASp (WASp)
- Acsl (Acyl-CoA synthetase long-chain)
- Ssk (Snakeskin)
- Tps1 (Trehalose-6-phosphate synthase 1)
- Pdxk (Pyridoxal kinase)
- Trpml (Transient receptor potential cation channel, mucolipin)
- wdp (windpipe)
- Spn42Dd (Serpin 42Dd)
- speck (speck)
- fbl (fumble)
- PGRP-LC (Peptidoglycan recognition protein LC)
- Sesn (Sestrin)
- Oda (Ornithine decarboxylase antizyme)
- GATAe (GATAe)
- HDAC6 (Histone deacetylase 6)
- smp-30 (Senescence marker protein-30)
- mino (minotaur)
- tsl (torso-like)
- mxt (mextli)
- Mdr50 (Multi drug resistance 50)
- Fer2LCH (Ferritin 2 light chain homologue)
- GILT2 (Gamma-interferon-inducible lysosomal thiol reductase 2)
- PGRP-LB (Peptidoglycan recognition protein LB)
- Indy (I'm not dead yet)
- whd (withered)
- Rift (Riboflavin transporter)
- Gal (beta galactosidase)
- CG6178 (uncharacterized protein)
- wat (waterproof)
- DNaseII (Deoxyribonuclease II)
- Idgf4 (Imaginal disc growth factor 4)
- Rim2 (Replication in mitochondria 2)
- Gk1 (Glycerol kinase 1)
- Gpdh1 (Glycerol-3-phosphate dehydrogenase 1)
- Spn42Da (Serpin 42Da)
- pug (pugilist)
- NLaz (Neural Lazarillo)
- Lerp (lysosomal enzyme receptor protein)
- SLC22A (SLC22A family member)
